# LINC02772

Organism: Homo sapiens
Source: Enrichr library lncHUB lncRNA Co-Expression
Set type: genes whose expression correlates most with the named gene across public RNA-seq samples
Resource: https://amp.pharm.mssm.edu/lnchub/

Genes (100):
PTCH1, SFTPA2, SCUBE3, C11orf21, OR11L1, OLIG3, TAGAP, DNAJC14, ANK1, SLFN14, HBA2, TUBB1, ZFC3H1, SFTPA1, LOC107983987, PIWIL3, GYPB, RYR3, HEMGN, PCNT, FBXO31, PRPF38A, OR1L8, EPB42, RD3L,
RHD, OR52A5, TNFSF8, ALAS2, PADI4, FCRL6, TRIM58, KLHL3, NFE2, CNOT2, CYTL1, FOXF1, FOXI1, KLF1, CR1L, FCER1A, R3HDM2, MBD6, MPIG6B, FOXC2, SPTA1, ERMAP, GLI1, AHSP, TUT4,
ADGRF5, CAT, LHX4, RHAG, BDKRB2, GFI1B, FOXL1, SMIM34, HBD, SPATA31E1, TSPAN32, PXK, TRIM50, GYPE, SLC4A1, DCTN2, FOXF2, PPIP5K2, FOXS1, GATA1, DRD1, HBA1, ARHGEF25, BSND, HHIP,
SLC25A37, HBM, ABCA3, CPZ, PLCB2, EFCC1, ITGA2B, IFIT1B, GYPA, ATP6V0D2, FREM1, SNTG2, C4BPA, HBB, PYGM, CGNL1, LAMP3, NTN1, CCRL2, CLNK, GPR78, SFTPD, ANGPT1, TAL1, BMP5
